Organism: Homo sapiens
Source: Enrichr library Rummagene signatures
Set type: gene sets mined from supplementary tables of open-access papers
Resource: https://rummagene.com/

Labelled up (51):
PPM1E, FOLH1, KLK12, ADAM10, ACLY, SLC45A3, TSPAN8, CLDN4, FAP, ADRB2, CLDN7, KCNN2, DPP4, KLK15, GOLM1, SMIM22, STEAP4, NKX3-1, BIK, SLC44A4, PLA2G2A, APOE, C2, H2AC25, F2,
OR51E1, B3GAT1, CLDN8, OR51E2, AGR2, TRPM8, ALDH1A3, HOXB13, DNAH5, ALB, THBS4, MS4A8, ADRB1, BEND4, NPY, APLP2, ABCC4, ALCAM, ALDH3B2, HOXC6, GDF15, FOLH1B, TMSB15A, STX19, ACACA,
SLC13A3

Set: PMC10215985-DataSheet 1.xlsx-Sheet5-BPH UP
Study: PMC10215985
